GO term: response to bleomycin
Species: Rattus norvegicus
Database: Gene Ontology annotations
Description: Any process that results in a change in state or activity of a cell or an organism (in terms of movement, secretion, enzyme production, gene expression, etc.) as a result of a bleomycin stimulus.
Identifier: GO:1904975
Parent terms: is a response to nitrogen compound; is a response to oxygen-containing compound
Child terms with annotated genes: cellular response to bleomycin (2)
Aspect: biological process
Evidence codes: IEP expression pattern; ISO sequence orthology

Genes annotated directly (2):
- Habp2 (hyaluronan binding protein 2): involved in, IEP PMID:20818495
- Birc2 (baculoviral IAP repeat-containing 2): involved in, IEP PMID:15371238

Genes annotated directly: acts upstream of or within, ISO (4):
- Abcg2 (ATP binding cassette subfamily G member 2)
- C20h6orf89 (similar to human chromosome 6 open reading frame 89)
- Col6a1 (collagen type VI alpha 1 chain)
- Fosl2 (FOS like 2, AP-1 transcription factor subunit)

Further genes annotated to more specific terms (2):
- Timeless (timeless circadian regulator)
- Ddx11 (DEAD/H-box helicase 11)
